GO term: mating projection membrane
Species: Candida albicans SC5314
Database: Gene Ontology annotations
Description: The portion of the plasma membrane surrounding a mating projection, the projection formed by unicellular fungi in response to mating pheromone.
Identifier: GO:0070250
Parent terms: is a cell projection membrane; part of mating projection
Aspect: cellular component
Evidence codes: IDA direct assay; IEA electronic annotation

Genes annotated directly (2):
- FIG1 (Fig1p): located in, IDA PMID:21216943
- SLM2 (phosphatidylinositol 4,5-bisphosphate-binding protein): located in, IEA
